# glycogen metabolic process

Organism: Aspergillus nidulans FGSC A4
Source: Gene Ontology annotations
Aspect: biological process
Evidence codes: IBA biological aspect of ancestor; IEA electronic annotation

The chemical reactions and pathways involving glycogen, a polydisperse, highly branched glucan composed of chains of D-glucose residues in alpha-(1->4) glycosidic linkage, joined together by alpha-(1->6) glycosidic linkages.

Genes annotated directly (2):
- ugp1 (UTP glucose-1-phosphate uridylyltransferase): involved in, IBA
- glpV (glycogen phosphorylase): involved in, IEA

Further genes annotated to more specific terms (11):
ANIA_04082, ANIA_05463, ANIA_08010, ANIA_08068, ANIA_10060, atg12, atg18, atg2, atg3, be1, hsv2

Identifier: GO:0005977
Synonyms: glycogen metabolism
Parent terms: is a energy reserve metabolic process; is a glucan metabolic process
Child terms with annotated genes: glycogen biosynthetic process (6); glycogen catabolic process (8)
